Organism: Rattus norvegicus
Source: Gene Ontology annotations
Aspect: cellular component
Evidence codes: IEA electronic annotation; ISO sequence orthology; ISS sequence or structural similarity

Genes annotated directly (1):
- Snx5 (sorting nexin 5): located in, ISS; IEA; ISO

GO term: macropinocytic cup
A cell projection that forms at the site of macropinocytosis, a form of endocytosis that results in the uptake of relatively large amounts of extracellular fluid. The macropinocytic cup membrane selectively excludes certain proteins, such as H36 or PM4C4 in Dictyostelium, and the underlying cytoskeleton is enriched in F-actin and coronin.
Identifier: GO:0070685
Synonyms: crown
Parent terms: is a plasma membrane bounded cell projection
